Organism: Mus musculus
Source: Mouse Genome Informatics, Mammalian Phenotype annotations of single-gene genotypes

Genes whose perturbation gives this phenotype (4):
- Enpp1 (ectonucleotide pyrophosphatase/phosphodiesterase 1): Enpp1<asj>/Enpp1<asj> PMID:27959908
- Eya4 (EYA transcriptional coactivator and phosphatase 4): Eya4<tm1Jse>/Eya4<tm1Jse> PMID:18219393
- Fbxo11 (F-box protein 11): Fbxo11<Jf>/Fbxo11<+> PMID:12943368
- Lmna (lamin A): Lmna<Dhe>/Lmna<+> PMID:22819531

Phenotype: tympanic membrane retraction
a condition in which a segment of the tympanic membrane (eardrum) collapses inwards towards the middle ear space and lies more medially (deeper) than its normal position; the retracted segment is often known as a retraction pocket
Identifier: MP:0030413
Synonyms: eardrum retraction; retracted eardrum; retracted tympanic membrane
Parent terms: is a abnormal tympanic membrane morphology
